# ZNF398 (zinc finger protein 398)

Organism: Homo sapiens
Source: TransmiR v3, ChIP-seq

Level 1: binding at a predicted promoter (179):
hsa-mir-6720 hsa-mir-568 hsa-mir-3180-5 hsa-mir-1181 hsa-mir-6089-1 hsa-mir-6880 hsa-mir-548v hsa-mir-5192 hsa-mir-486-1 hsa-mir-4285 hsa-mir-4785 hsa-mir-15a hsa-mir-3917 hsa-mir-4734 hsa-mir-7107 hsa-mir-146b hsa-mir-4511 hsa-mir-3622a hsa-mir-4710 hsa-mir-6080 hsa-mir-4487 hsa-mir-24-2 hsa-mir-647 hsa-mir-661 hsa-mir-4726
hsa-mir-16-1 hsa-mir-3671 hsa-mir-27a hsa-mir-5690 hsa-mir-1289-1 hsa-mir-4763 hsa-mir-1-1 hsa-mir-4677 hsa-mir-153-1 hsa-mir-6857 hsa-mir-943 hsa-mir-133a-2 hsa-mir-4492 hsa-mir-3190 hsa-mir-10400 hsa-mir-6790 hsa-mir-4665 hsa-mir-3622b hsa-mir-6129 hsa-mir-548aw hsa-mir-652 hsa-mir-3978 hsa-mir-1231 hsa-mir-1538 hsa-mir-6770-2
hsa-mir-3919 hsa-mir-3680-1 hsa-mir-98 hsa-mir-5680 hsa-mir-4796 hsa-mir-6749 hsa-mir-4473 hsa-mir-7161 hsa-mir-12121 hsa-mir-4514 hsa-mir-607 hsa-mir-5002 hsa-mir-5693 hsa-mir-4451 hsa-mir-609 hsa-mir-4683 hsa-mir-548au hsa-mir-4320 hsa-mir-4530 hsa-mir-12136 hsa-mir-642a hsa-mir-6779 hsa-mir-663a hsa-mir-5787 hsa-mir-7845
hsa-mir-6529 hsa-mir-483 hsa-mir-3613 hsa-let-7b hsa-mir-4645 hsa-mir-23a hsa-mir-12132 hsa-mir-8089 hsa-mir-3188 hsa-mir-6829 hsa-mir-10398 hsa-mir-3085 hsa-mir-6782 hsa-mir-196b hsa-mir-10522 hsa-mir-1302-3 hsa-mir-605 hsa-mir-1913 hsa-mir-6513 hsa-mir-6734 hsa-mir-7113 hsa-mir-3180-2 hsa-mir-6750 hsa-mir-578 hsa-mir-4742
hsa-mir-1225 hsa-mir-92b hsa-mir-6511a-2 hsa-mir-8085 hsa-mir-378d-2 hsa-mir-6883 hsa-mir-6810 hsa-mir-5194 hsa-mir-12135 hsa-mir-6717 hsa-mir-9898 hsa-mir-1237 hsa-mir-6730 hsa-mir-6756 hsa-mir-1184-1 hsa-mir-138-1 hsa-mir-4638 hsa-mir-3139 hsa-let-7a-3 hsa-mir-6794 hsa-mir-6511b-1 hsa-mir-6872 hsa-mir-5704 hsa-mir-9718 hsa-mir-1914
hsa-mir-6813 hsa-mir-1302-10 hsa-mir-5682 hsa-mir-6787 hsa-mir-3185 hsa-let-7f-2 hsa-mir-6833 hsa-mir-3197 hsa-mir-181c hsa-mir-563 hsa-mir-3132 hsa-mir-4519 hsa-mir-6859-2 hsa-mir-615 hsa-mir-606 hsa-mir-3183 hsa-mir-4698 hsa-mir-4690 hsa-mir-6083 hsa-mir-3943 hsa-mir-4691 hsa-mir-3134 hsa-mir-6165 hsa-mir-6885 hsa-mir-4764
hsa-mir-3619 hsa-mir-3193 hsa-mir-3202-1 hsa-mir-181d hsa-mir-107 hsa-mir-4309 hsa-mir-6090 hsa-mir-7847 hsa-mir-4298 hsa-mir-10a hsa-mir-4474 hsa-mir-671 hsa-mir-4254 hsa-mir-4317 hsa-mir-6740 hsa-mir-10525 hsa-mir-620 hsa-mir-548l hsa-mir-101-1 hsa-mir-10397 hsa-mir-4422 hsa-mir-6846 hsa-mir-629 hsa-mir-3191 hsa-mir-9-2
hsa-mir-1249 hsa-mir-124-3 hsa-mir-1284 hsa-mir-4312

Level 2: binding at a promoter supported by high-throughput data (144):
- hsa-let-7e
- hsa-mir-103a-2
- hsa-mir-10b
- hsa-mir-1182
- hsa-mir-1183
- hsa-mir-1244-1
- hsa-mir-1254-1
- hsa-mir-1255a
- hsa-mir-125a
- hsa-mir-1262
- hsa-mir-1268b
- hsa-mir-1281
- hsa-mir-1285-1
- hsa-mir-1287
- hsa-mir-129-1
- hsa-mir-1303
- hsa-mir-1305
- hsa-mir-130a
- hsa-mir-135a-1
- hsa-mir-135b
- hsa-mir-182
- hsa-mir-183
- hsa-mir-1915
- hsa-mir-196a-1
- hsa-mir-198
- hsa-mir-2355
- hsa-mir-28
- hsa-mir-301a
- hsa-mir-30c-1
- hsa-mir-30e
- hsa-mir-3116-1
- hsa-mir-3126
- hsa-mir-3128
- hsa-mir-3135a
- hsa-mir-3165
- hsa-mir-3174
- hsa-mir-3175
- hsa-mir-32
- hsa-mir-320e
- hsa-mir-339
- hsa-mir-3666
- hsa-mir-3684
- hsa-mir-378a
- hsa-mir-3912
- hsa-mir-3935
- hsa-mir-4251
- hsa-mir-4296
- hsa-mir-4323
- hsa-mir-4329
- hsa-mir-4439
- hsa-mir-4480
- hsa-mir-4485
- hsa-mir-449a
- hsa-mir-449b
- hsa-mir-449c
- hsa-mir-4523
- hsa-mir-454
- hsa-mir-4640
- hsa-mir-4641
- hsa-mir-4642
- hsa-mir-4647
- hsa-mir-4653
- hsa-mir-4680
- hsa-mir-4681
- hsa-mir-4701
- hsa-mir-4707
- hsa-mir-4721
- hsa-mir-4731
- hsa-mir-4733
- hsa-mir-4738
- hsa-mir-4743
- hsa-mir-4749
- hsa-mir-4753
- hsa-mir-4762
- hsa-mir-4769
- hsa-mir-4786
- hsa-mir-4803
- hsa-mir-484
- hsa-mir-488
- hsa-mir-489
- hsa-mir-5001
- hsa-mir-5008
- hsa-mir-5191
- hsa-mir-548c
- hsa-mir-548h-3
- hsa-mir-548t
- hsa-mir-550a-1
- hsa-mir-555
- hsa-mir-5579
- hsa-mir-558
- hsa-mir-5584
- hsa-mir-5585
- hsa-mir-586
- hsa-mir-592
- hsa-mir-598
- hsa-mir-613
- hsa-mir-614
- hsa-mir-616
- hsa-mir-617
- hsa-mir-618
- hsa-mir-624
- hsa-mir-630
- hsa-mir-634
- hsa-mir-641
- hsa-mir-6505
- hsa-mir-6506
- hsa-mir-6507
- hsa-mir-653
- hsa-mir-6719
- hsa-mir-6721
- hsa-mir-6737
- hsa-mir-6738
- hsa-mir-6757
- hsa-mir-6759
- hsa-mir-676
- hsa-mir-6764
- hsa-mir-6780a
- hsa-mir-6783
- hsa-mir-6785
- hsa-mir-6796
- hsa-mir-6797
- hsa-mir-6806
- hsa-mir-6827
- hsa-mir-6832
- hsa-mir-6841
- hsa-mir-6859-3
- hsa-mir-6864
- hsa-mir-6865
- hsa-mir-6866
- hsa-mir-6868
- hsa-mir-6870
- hsa-mir-6875
- hsa-mir-6892
- hsa-mir-7-1
- hsa-mir-708
- hsa-mir-766
- hsa-mir-7974
- hsa-mir-8063
- hsa-mir-8066
- hsa-mir-8072
- hsa-mir-8077
- hsa-mir-9-3
- hsa-mir-96
- hsa-mir-99b
